Organism: Danio rerio
Source: Alliance of Genome Resources disease annotations
Evidence codes: IEA electronic annotation

Associated genes (3):
- cbfb (core-binding factor subunit beta): implicated via orthology, IEA based on CBFB (Hsa)
- flt3 (fms related receptor tyrosine kinase 3): implicated via orthology, IEA based on FLT3 (Hsa)
- gmps (guanosine monophosphate synthase): implicated via orthology, IEA based on GMPS (Hsa)

Disease: acute myelomonocytic leukemia
An acute myeloid leukemia that is characterized by the proliferation of both neutrophil and monocyte precursors.
Identifier: DOID:0081082
Synonyms: acute myeloid leukemia, M4; Acute Myelomonocytic Leukemias; Naegeli-Type Myeloid Leukemia
Parent terms: is a acute myeloid leukemia
